Organism: Rattus norvegicus
Source: miEAA, GO Annotations indirect mature

microRNAs (2):
rno-miR-181a-5p, rno-miR-218a-5p

microRNA set: cellular response to cocaine (GO:0071314)
